microRNA set: positive regulation of microtubule polymerization (GO:0031116)
Species: Homo sapiens
Database: miEAA, GO Annotations indirect mature

microRNAs (512):
hsa-let-7a-2-3p, hsa-let-7a-5p, hsa-let-7b-5p, hsa-let-7c-3p, hsa-let-7e-5p, hsa-let-7g-3p, hsa-miR-1-3p, hsa-miR-1-5p, hsa-miR-101-3p, hsa-miR-101-5p, hsa-miR-103a-3p, hsa-miR-106b-3p, hsa-miR-106b-5p, hsa-miR-107, hsa-miR-10b-5p, hsa-miR-1178-5p, hsa-miR-1205, hsa-miR-1207-5p, hsa-miR-1208, hsa-miR-122-5p, hsa-miR-1226-3p, hsa-miR-1226-5p, hsa-miR-1228-5p, hsa-miR-122b-3p, hsa-miR-124-3p,
hsa-miR-1252-5p, hsa-miR-1253, hsa-miR-1257, hsa-miR-125b-5p, hsa-miR-126-5p, hsa-miR-1262, hsa-miR-1276, hsa-miR-1283, hsa-miR-1285-3p, hsa-miR-129-5p, hsa-miR-1295a, hsa-miR-1296-5p, hsa-miR-1301-3p, hsa-miR-1303, hsa-miR-130a-3p, hsa-miR-130b-3p, hsa-miR-132-3p, hsa-miR-1321, hsa-miR-133a-3p, hsa-miR-133b, hsa-miR-1343-5p, hsa-miR-135b-3p, hsa-miR-136-5p, hsa-miR-137-3p, hsa-miR-139-5p,
hsa-miR-140-3p, hsa-miR-142-3p, hsa-miR-142-5p, hsa-miR-144-3p, hsa-miR-144-5p, hsa-miR-146a-5p, hsa-miR-148a-3p, hsa-miR-149-5p, hsa-miR-153-3p, hsa-miR-154-5p, hsa-miR-155-5p, hsa-miR-15a-3p, hsa-miR-15b-5p, hsa-miR-16-1-3p, hsa-miR-16-5p, hsa-miR-17-5p, hsa-miR-182-5p, hsa-miR-183-3p, hsa-miR-186-5p, hsa-miR-1909-3p, hsa-miR-190a-3p, hsa-miR-1911-3p, hsa-miR-1915-5p, hsa-miR-192-5p, hsa-miR-193b-3p,
hsa-miR-194-5p, hsa-miR-195-5p, hsa-miR-196b-3p, hsa-miR-196b-5p, hsa-miR-1972, hsa-miR-198, hsa-miR-199a-3p, hsa-miR-19a-3p, hsa-miR-19b-3p, hsa-miR-200a-5p, hsa-miR-200b-5p, hsa-miR-203a-3p, hsa-miR-205-5p, hsa-miR-206, hsa-miR-20a-5p, hsa-miR-20b-5p, hsa-miR-21-3p, hsa-miR-21-5p, hsa-miR-211-3p, hsa-miR-2110, hsa-miR-2113, hsa-miR-2115-3p, hsa-miR-212-3p, hsa-miR-214-3p, hsa-miR-215-5p,
hsa-miR-216a-5p, hsa-miR-216b-3p, hsa-miR-218-5p, hsa-miR-221-3p, hsa-miR-224-5p, hsa-miR-2276-3p, hsa-miR-23b-3p, hsa-miR-25-3p, hsa-miR-26b-5p, hsa-miR-27a-3p, hsa-miR-27b-3p, hsa-miR-299-3p, hsa-miR-29a-3p, hsa-miR-300, hsa-miR-301a-3p, hsa-miR-301a-5p, hsa-miR-301b-3p, hsa-miR-301b-5p, hsa-miR-302a-3p, hsa-miR-302b-3p, hsa-miR-302c-3p, hsa-miR-302d-3p, hsa-miR-302e, hsa-miR-3065-3p, hsa-miR-30a-5p,
hsa-miR-30c-5p, hsa-miR-30e-3p, hsa-miR-31-5p, hsa-miR-3119, hsa-miR-3125, hsa-miR-3133, hsa-miR-3148, hsa-miR-3150a-3p, hsa-miR-3152-3p, hsa-miR-3157-3p, hsa-miR-3158-5p, hsa-miR-3163, hsa-miR-3175, hsa-miR-3187-5p, hsa-miR-3190-3p, hsa-miR-32-5p, hsa-miR-3202, hsa-miR-320a-3p, hsa-miR-324-3p, hsa-miR-329-3p, hsa-miR-331-3p, hsa-miR-335-5p, hsa-miR-337-5p, hsa-miR-340-5p, hsa-miR-342-5p,
hsa-miR-345-5p, hsa-miR-34a-3p, hsa-miR-34a-5p, hsa-miR-34b-3p, hsa-miR-34b-5p, hsa-miR-34c-5p, hsa-miR-3609, hsa-miR-361-5p, hsa-miR-3612, hsa-miR-3613-3p, hsa-miR-3616-3p, hsa-miR-362-3p, hsa-miR-3620-3p, hsa-miR-3622b-5p, hsa-miR-363-3p, hsa-miR-363-5p, hsa-miR-3648, hsa-miR-3659, hsa-miR-365a-3p, hsa-miR-365b-3p, hsa-miR-3662, hsa-miR-3665, hsa-miR-3666, hsa-miR-367-3p, hsa-miR-3674,
hsa-miR-3677-5p, hsa-miR-3679-3p, hsa-miR-3686, hsa-miR-3689a-5p, hsa-miR-3689b-5p, hsa-miR-3689e, hsa-miR-3689f, hsa-miR-369-3p, hsa-miR-370-3p, hsa-miR-3714, hsa-miR-372-3p, hsa-miR-373-3p, hsa-miR-374a-3p, hsa-miR-374a-5p, hsa-miR-374b-5p, hsa-miR-374c-5p, hsa-miR-376a-2-5p, hsa-miR-376a-5p, hsa-miR-377-3p, hsa-miR-378g, hsa-miR-381-3p, hsa-miR-383-3p, hsa-miR-3916, hsa-miR-3919, hsa-miR-3926,
hsa-miR-3934-5p, hsa-miR-3941, hsa-miR-3944-5p, hsa-miR-3960, hsa-miR-409-3p, hsa-miR-410-3p, hsa-miR-423-5p, hsa-miR-425-3p, hsa-miR-425-5p, hsa-miR-4260, hsa-miR-4270, hsa-miR-4282, hsa-miR-4286, hsa-miR-4293, hsa-miR-4295, hsa-miR-4305, hsa-miR-4311, hsa-miR-4312, hsa-miR-4314, hsa-miR-4320, hsa-miR-4325, hsa-miR-433-3p, hsa-miR-4433a-3p, hsa-miR-4434, hsa-miR-4436b-3p,
hsa-miR-4441, hsa-miR-4446-5p, hsa-miR-4456, hsa-miR-4466, hsa-miR-4467, hsa-miR-4468, hsa-miR-4473, hsa-miR-4476, hsa-miR-4477a, hsa-miR-4485-3p, hsa-miR-4486, hsa-miR-4491, hsa-miR-449a, hsa-miR-449b-5p, hsa-miR-449c-5p, hsa-miR-4505, hsa-miR-4506, hsa-miR-4509, hsa-miR-450a-2-3p, hsa-miR-4516, hsa-miR-4517, hsa-miR-452-5p, hsa-miR-4527, hsa-miR-4531, hsa-miR-4534,
hsa-miR-454-3p, hsa-miR-455-5p, hsa-miR-4632-5p, hsa-miR-4651, hsa-miR-4654, hsa-miR-4657, hsa-miR-4664-5p, hsa-miR-4668-3p, hsa-miR-4671-3p, hsa-miR-4676-3p, hsa-miR-4684-3p, hsa-miR-4690-5p, hsa-miR-4693-5p, hsa-miR-4701-3p, hsa-miR-4708-3p, hsa-miR-4711-3p, hsa-miR-4716-3p, hsa-miR-4717-5p, hsa-miR-4720-3p, hsa-miR-4721, hsa-miR-4723-5p, hsa-miR-4731-5p, hsa-miR-4733-3p, hsa-miR-4736, hsa-miR-4739,
hsa-miR-4743-5p, hsa-miR-4744, hsa-miR-4755-3p, hsa-miR-4756-3p, hsa-miR-4756-5p, hsa-miR-4760-5p, hsa-miR-4763-3p, hsa-miR-4766-3p, hsa-miR-4767, hsa-miR-4768-3p, hsa-miR-4769-5p, hsa-miR-4772-3p, hsa-miR-4777-5p, hsa-miR-4779, hsa-miR-4786-5p, hsa-miR-4793-5p, hsa-miR-4796-3p, hsa-miR-4802-3p, hsa-miR-483-3p, hsa-miR-490-3p, hsa-miR-493-5p, hsa-miR-5003-5p, hsa-miR-5010-3p, hsa-miR-5011-5p, hsa-miR-504-5p,
hsa-miR-5047, hsa-miR-5089-5p, hsa-miR-510-3p, hsa-miR-511-5p, hsa-miR-5189-5p, hsa-miR-518a-5p, hsa-miR-518d-5p, hsa-miR-518e-5p, hsa-miR-518f-5p, hsa-miR-5197-3p, hsa-miR-519a-3p, hsa-miR-519a-5p, hsa-miR-519b-3p, hsa-miR-519b-5p, hsa-miR-519c-3p, hsa-miR-519c-5p, hsa-miR-519d-3p, hsa-miR-520a-3p, hsa-miR-520b-3p, hsa-miR-520c-3p, hsa-miR-520c-5p, hsa-miR-520d-3p, hsa-miR-520d-5p, hsa-miR-520e-3p, hsa-miR-520g-3p,
hsa-miR-520h, hsa-miR-522-5p, hsa-miR-523-5p, hsa-miR-524-5p, hsa-miR-526a-5p, hsa-miR-527, hsa-miR-541-3p, hsa-miR-542-3p, hsa-miR-545-5p, hsa-miR-548a-5p, hsa-miR-548aa, hsa-miR-548ab, hsa-miR-548ac, hsa-miR-548ad-5p, hsa-miR-548ae-5p, hsa-miR-548ah-5p, hsa-miR-548ak, hsa-miR-548am-5p, hsa-miR-548an, hsa-miR-548ap-3p, hsa-miR-548ap-5p, hsa-miR-548aq-5p, hsa-miR-548ar-5p, hsa-miR-548as-3p, hsa-miR-548as-5p,
hsa-miR-548au-5p, hsa-miR-548ay-5p, hsa-miR-548az-5p, hsa-miR-548b-5p, hsa-miR-548bb-3p, hsa-miR-548bb-5p, hsa-miR-548c-3p, hsa-miR-548c-5p, hsa-miR-548d-3p, hsa-miR-548d-5p, hsa-miR-548h-3p, hsa-miR-548h-5p, hsa-miR-548i, hsa-miR-548j-5p, hsa-miR-548m, hsa-miR-548n, hsa-miR-548o-5p, hsa-miR-548p, hsa-miR-548q, hsa-miR-548s, hsa-miR-548t-3p, hsa-miR-548t-5p, hsa-miR-548v, hsa-miR-548w, hsa-miR-548y,
hsa-miR-548z, hsa-miR-5572, hsa-miR-5579-5p, hsa-miR-5587-5p, hsa-miR-559, hsa-miR-562, hsa-miR-564, hsa-miR-5692a, hsa-miR-5692b, hsa-miR-5692c, hsa-miR-5698, hsa-miR-570-3p, hsa-miR-5700, hsa-miR-5703, hsa-miR-5704, hsa-miR-574-3p, hsa-miR-576-3p, hsa-miR-576-5p, hsa-miR-5787, hsa-miR-582-5p, hsa-miR-583, hsa-miR-586, hsa-miR-590-3p, hsa-miR-592, hsa-miR-603,
hsa-miR-605-5p, hsa-miR-608, hsa-miR-6081, hsa-miR-612, hsa-miR-6124, hsa-miR-6132, hsa-miR-615-3p, hsa-miR-624-3p, hsa-miR-637, hsa-miR-6499-5p, hsa-miR-650, hsa-miR-6503-5p, hsa-miR-6504-3p, hsa-miR-6507-3p, hsa-miR-6507-5p, hsa-miR-651-3p, hsa-miR-6513-3p, hsa-miR-652-3p, hsa-miR-653-5p, hsa-miR-654-5p, hsa-miR-655-3p, hsa-miR-6721-5p, hsa-miR-6722-3p, hsa-miR-6735-5p, hsa-miR-6736-5p,
hsa-miR-6737-5p, hsa-miR-6741-5p, hsa-miR-6745, hsa-miR-6747-5p, hsa-miR-6748-5p, hsa-miR-675-5p, hsa-miR-6751-5p, hsa-miR-6752-5p, hsa-miR-6753-5p, hsa-miR-6754-5p, hsa-miR-6757-5p, hsa-miR-6758-5p, hsa-miR-6760-3p, hsa-miR-6763-5p, hsa-miR-6769a-5p, hsa-miR-6769b-5p, hsa-miR-6771-3p, hsa-miR-6777-5p, hsa-miR-6794-5p, hsa-miR-6803-5p, hsa-miR-6809-5p, hsa-miR-6810-5p, hsa-miR-6812-5p, hsa-miR-6816-3p, hsa-miR-6819-5p,
hsa-miR-6825-5p, hsa-miR-6830-3p, hsa-miR-6833-5p, hsa-miR-6834-3p, hsa-miR-6835-5p, hsa-miR-6836-5p, hsa-miR-6838-3p, hsa-miR-6842-5p, hsa-miR-6844, hsa-miR-6849-3p, hsa-miR-6852-5p, hsa-miR-6856-5p, hsa-miR-6857-5p, hsa-miR-6859-5p, hsa-miR-6860, hsa-miR-6870-5p, hsa-miR-6871-3p, hsa-miR-6876-5p, hsa-miR-6879-5p, hsa-miR-6880-5p, hsa-miR-6886-3p, hsa-miR-6889-5p, hsa-miR-6894-5p, hsa-miR-7-5p, hsa-miR-7110-5p,
hsa-miR-7111-5p, hsa-miR-7112-3p, hsa-miR-7112-5p, hsa-miR-7113-5p, hsa-miR-7150, hsa-miR-7154-3p, hsa-miR-7155-5p, hsa-miR-7515, hsa-miR-765, hsa-miR-766-5p, hsa-miR-7703, hsa-miR-7843-5p, hsa-miR-7847-3p, hsa-miR-7851-3p, hsa-miR-802, hsa-miR-8061, hsa-miR-8062, hsa-miR-8063, hsa-miR-8070, hsa-miR-8072, hsa-miR-8485, hsa-miR-874-3p, hsa-miR-877-3p, hsa-miR-877-5p, hsa-miR-885-5p,
hsa-miR-892c-3p, hsa-miR-92a-2-5p, hsa-miR-92a-3p, hsa-miR-92b-3p, hsa-miR-93-3p, hsa-miR-93-5p, hsa-miR-936, hsa-miR-938, hsa-miR-939-5p, hsa-miR-944, hsa-miR-96-5p, hsa-miR-98-5p
